Organism: Schizosaccharomyces pombe
Source: Gene Ontology annotations
Aspect: cellular component
Evidence codes: IBA biological aspect of ancestor

Genes annotated directly (1):
- ypt3 (Rab11 family GTPase Ypt3): is active in, IBA

GO term: recycling endosome
An organelle consisting of a network of tubules that functions in targeting molecules, such as receptors transporters and lipids, to the plasma membrane.
Identifier: GO:0055037
Synonyms: endosomal recycling compartment
Parent terms: is a endosome
